Gene list: PC(dm18:1(11Z)/dm16:0)
Species: Homo sapiens
Database: Harmonizome dataset HMDB Metabolites of Enzymes
Link: http://www.hmdb.ca/metabolites/HMDB11298
Set type: metabolite
Association: protein-metabolite associations by manual literature curation
Measurement: association by literature curation

Genes (44):
- CEPT1 (choline/ethanolamine phosphotransferase 1)
- ATP10A (ATPase phospholipid transporting 10A (putative))
- PLA2G2A (phospholipase A2 group IIA)
- CHPT1 (choline phosphotransferase 1)
- PLA2G10 (phospholipase A2 group X)
- PLD1 (phospholipase D1)
- ATP8B3 (ATPase phospholipid transporting 8B3)
- LCAT (lecithin-cholesterol acyltransferase)
- SGMS2 (sphingomyelin synthase 2)
- PLD2 (phospholipase D2)
- ATP10D (ATPase phospholipid transporting 10D (putative))
- PLA2G2C (phospholipase A2 group IIC)
- PLA2G3 (phospholipase A2 group III)
- PLSCR3 (phospholipid scramblase 3)
- PLSCR5 (phospholipid scramblase family member 5)
- PLA2G1B (phospholipase A2 group IB)
- PLSCR2 (phospholipid scramblase 2)
- PLA2G12A (phospholipase A2 group XIIA)
- PLA2G5 (phospholipase A2 group V)
- PLTP (phospholipid transfer protein)
- PLA2G4A (phospholipase A2 group IVA)
- ATP8B2 (ATPase phospholipid transporting 8B2)
- LPCAT3 (lysophosphatidylcholine acyltransferase 3)
- PLSCR4 (phospholipid scramblase 4)
- LPCAT1 (lysophosphatidylcholine acyltransferase 1)
- ATP8A1 (ATPase phospholipid transporting 8A1)
- ATP8B1 (ATPase phospholipid transporting 8B1)
- PCTP (phosphatidylcholine transfer protein)
- ATP11B (ATPase phospholipid transporting 11B (putative))
- PLD4 (phospholipase D family member 4)
- LRAT (lecithin retinol acyltransferase)
- PLA2G2D (phospholipase A2 group IID)
- ATP9A (ATPase phospholipid transporting 9A)
- ATP11A (ATPase phospholipid transporting 11A)
- ATP10B (ATPase phospholipid transporting 10B (putative))
- PLD3 (phospholipase D family member 3)
- ATP8B4 (ATPase phospholipid transporting 8B4 (putative))
- ATP8A2 (ATPase phospholipid transporting 8A2)
- PLSCR1 (phospholipid scramblase 1)
- PLA2G2F (phospholipase A2 group IIF)
- LPCAT2 (lysophosphatidylcholine acyltransferase 2)
- PLA2G2E (phospholipase A2 group IIE)
- ATP11C (ATPase phospholipid transporting 11C (ATP11C blood group))
- SGMS1 (sphingomyelin synthase 1)
